Organism: Gallus gallus
Source: Gene Ontology annotations
Aspect: biological process
Evidence codes: IBA biological aspect of ancestor; IEA electronic annotation; ISS sequence or structural similarity

Genes annotated directly (3):
- CYP17A1 (cytochrome P450 family 17 subfamily A member 1): involved in, IEA; ISS
- CYP2U1 (cytochrome P450 family 2 subfamily U member 1): involved in, IBA
- CYP3A5 (cytochrome P450 family 3 subfamily A member 5): involved in, IBA

Genes annotated directly: involved in, IEA (11):
AKR1D1, CYP1B1, CYP21A1, CYP24A1, CYP27A1, CYP7B1, DHCR24, GBA2, SRD5A1, SRD5A2, STARD3

Further genes annotated to more specific terms (83):
GC, EDNRB, CYP1A2, HSD11B1A, SDR42E2B, CYP46A1, HSD17B7, LOC121106449, HSD17B1, CYP2R1, LOC112532644, HSD17B2, INSIG2, FGF23, RDH8L2, LIPE, HSD17B3, CYP7A1, YWHAH, APOA1, MSMO1, ACOX2, ABCB11, CACNA1H, LMBR1,
AMACR, CLN8, HSD3B7L, ACKR2, CYP1C1, LOC107050229, APOB, LCAT, HSD11B1B, APOA5, HSD17B12, CYP19A1, SCAP, FDPS, LBR, SPP1, DHCR7, HMGCS1, SREBF1, CETP, HSD3B1, FDXR, NSDHL, ABCG1, APOF,
CH25H, CHST10, SC5D, CYP51A1, SLC27A2, CYP27C1, ABCA5, STAR, INSIG1, SDR42E2, MED1, DHRS11, PMVK, ARV1, APOA4, FDFT1, ANGPTL3, CYP1A1, ABCA1, HSD17B10, CYP39A1, ACAA1, LOC121106941, LOC427775, CYP11A1,
CLN6, TSKU, SQLE, MVK, SDR42E1, AADAC, CBR3, SCP2

GO term: steroid metabolic process
The chemical reactions and pathways involving steroids, compounds with a 1,2,cyclopentanoperhydrophenanthrene nucleus.
Identifier: GO:0008202
Synonyms: steroid metabolism
Parent terms: is a lipid metabolic process
Child terms with annotated genes: steroid biosynthetic process (44); steroid catabolic process (14); bile acid metabolic process (13); C21-steroid hormone metabolic process (12); androgen metabolic process (12); estrogen metabolic process (14); glucocorticoid metabolic process (10); mineralocorticoid metabolic process (2); sterol metabolic process (46); vitamin D metabolic process (5)
